# metalloaminopeptidase activity (GO:0070006)

Organism: Drosophila melanogaster
Source: FlyEnrichr library GO Molecular Function 2018
Set type: genes annotated to a Gene Ontology molecular function

Genes (17):
- superdeath (Suppressor of ER stress-induced death)
- CG31198 (uncharacterized protein)
- CG5849 (uncharacterized protein)
- CG8774 (uncharacterized protein)
- CG7653 (uncharacterized protein)
- ApepP (Aminopeptidase P)
- SP1029 (SP1029)
- Psa (Puromycin sensitive aminopeptidase)
- CG9806 (uncharacterized protein)
- CG11951 (uncharacterized protein)
- CG2111 (uncharacterized protein)
- CG4467 (uncharacterized protein)
- CG6071 (uncharacterized protein)
- CG42335 (uncharacterized protein)
- CG32473 (uncharacterized protein)
- CG8773 (uncharacterized protein)
- CG31233 (uncharacterized protein)
